Organism: Schizosaccharomyces pombe
Source: PomBase single-locus phenotype annotations

Genes whose perturbation gives this phenotype (6):
- mor2 (morphogenesis protein Mor2): mor2-282 (nucleotide_mutation, Not assayed or wild type, microscopy) PMID:12234926
- scd1 (RhoGEF Scd1): scd1delta (deletion, microscopy) PMID:31719163
- num1 (dynein-anchoring factor Num1): num1-deltaRU (amino_acid_deletion_and_mutation, Not assayed or wild type, microscopy) PMID:16624923
- tip1 (CLIP170 family protein Tip1): tip1delta (deletion, microscopy) PMID:12234926
- pom1 (DYRK family cell polarity protein kinase Pom1): pom1-1 (unknown, Not assayed or wild type, microscopy) PMID:9573052
- nda3 (beta-1 tubulin): nda3-KM311 (amino_acid_mutation, Not assayed or wild type, microscopy) PMID:12234926

Further genes annotated to more specific terms (2):
hob2, rga6

Phenotype: normal protein localization to cell cortex during vegetative growth
A cell phenotype observed in the vegetative growth phase of the life cycle in which the localization of a protein to the cell cortex is normal (i.e. indistinguishable from wild type).
Identifier: FYPO:0001402
Synonyms: normal protein localisation to cell cortex during vegetative growth
Parent terms: is a normal protein localization during vegetative growth
Child terms with annotated genes: normal protein localization to lateral cell cortex during vegetative growth (2)
